renal tubule epithelium
Homo sapiens, Harmonizome dataset TISSUES Text-mining Tissue Protein Expression Evidence Scores

Set type: tissue
Association: protein-tissue associations from automated text-mining of biomedical literature
Measurement: association by text-mining

Genes (84):
SYT8, SLC22A17, GLIS1, SYTL2, TRAF2, GLIS3, SLC44A2, CLK1, EZR, MATN2, PKD1, MAP3K5, P2RX4, CLCNKA, TLR4, MINK1, MLPH, MAPK10, CLCNKB, AATF, PAX2, CLCN5, RDX, GLIS2, IL18BP,
TLR1, HSP90B1, MSN, CCN2, SLC9A1, RAPGEF3, NDUFB9, SMAD6, TLR2, PDS5B, DDR1, CARD17P, SEM1, CUBN, LCN2, ASMT, KCNJ1, MN1, CD74, RAB27A, WDFY2, LRRK2, VIL1, LRPAP1, PKD1P6,
DPT, P2RX1, PORCN, AQP1, P2RX2, FHIT, MYD88, NUCLEOLIN, GSTA3, GSTA4, GSTA2, GSTA1, FGD1, CFTR, NLRP3, BCL2, EZH2, NF2, LY96, MAPK8, CYGB, F2RL1, TRAF6, TGFB1, SMAD7,
TLR5, P2RY2, SDC2, SAG, LRP2, DCT, RAC2, NOX4, CLDN1
